Erosive esophagitis
Homo sapiens, DisGeNET, all sources

UMLS: C0267055
Class: Disease or Syndrome

Score below 0.1, mostly text-mined (16):
MT-CO2, PTGS2, TRPV1, MTCO2P12, ATP12A, ATP4A, CA1, GDNF, IL1B, IL1RN, CXCL8, EIF6, NGF, VEGFA, NOD1, NPDC1
